Organism: Homo sapiens
Source: miEAA, miRTarBase mature

microRNAs (33):
- hsa-miR-106a-5p
- hsa-miR-106b-5p
- hsa-miR-124-3p
- hsa-miR-17-5p
- hsa-miR-181d-5p
- hsa-miR-200a-5p
- hsa-miR-200b-5p
- hsa-miR-20a-5p
- hsa-miR-20b-5p
- hsa-miR-3129-3p
- hsa-miR-3163
- hsa-miR-32-5p
- hsa-miR-33a-3p
- hsa-miR-340-5p
- hsa-miR-3674
- hsa-miR-3680-5p
- hsa-miR-409-3p
- hsa-miR-519a-3p
- hsa-miR-519b-3p
- hsa-miR-519c-3p
- hsa-miR-519d-3p
- hsa-miR-526b-3p
- hsa-miR-548az-5p
- hsa-miR-548c-3p
- hsa-miR-548n
- hsa-miR-548t-5p
- hsa-miR-552-5p
- hsa-miR-5583-5p
- hsa-miR-6736-3p
- hsa-miR-8068
- hsa-miR-92a-3p
- hsa-miR-92b-3p
- hsa-miR-93-5p

microRNA set: FCHO2
